Curated Gene Ontology annotations of one organism
Evidence codes: EXP inferred from experiment

host cell cytoplasm (cellular component, GO:0030430)
- ORF10 (Uridine kinase P10): located in, EXP PMID:32690955

uridine kinase activity (molecular function, GO:0004849)
- ORF10: enables, EXP PMID:32690955

Organism: Beluga whale coronavirus SW1
